Disease: Honeycomb lung
Species: Homo sapiens
Database: DisGeNET, all sources
UMLS: C0241984
Class: Disease or Syndrome

Score 0.1 to 0.3 (14):
- ABCA3 (ATP binding cassette subfamily A member 3)
- DSP (desmoplakin)
- PARN (poly(A)-specific ribonuclease)
- SFTPC (surfactant protein C)
- TERC (telomerase RNA component)
- TERT (telomerase reverse transcriptase)
- FAM13A (family with sequence similarity 13 member A)
- ATP11A (ATPase phospholipid transporting 11A)
- RTEL1 (regulator of telomere elongation helicase 1)
- STN1 (STN1 subunit of CST complex)
- DPP9 (dipeptidyl peptidase 9)
- SFTPA1 (surfactant protein A1)
- MUC5B (mucin 5B, oligomeric mucus/gel-forming)
- SFTPA2 (surfactant protein A2)
